# regulation of centromeric sister chromatid cohesion

Organism: Bos taurus
Source: Gene Ontology annotations
Aspect: biological process
Evidence codes: IBA biological aspect of ancestor; IEA electronic annotation; ISS sequence or structural similarity

Any process that modulates the frequency, rate or extent of sister chromatid cohesion in the centromeric region of a chromosome.

Genes annotated directly (2):
- AXIN2 (axin 2): involved in, IBA; IEA
- CTNNB1 (catenin beta 1): involved in, ISS

Further genes annotated to more specific terms (2):
- BUB1 (BUB1 mitotic checkpoint serine/threonine kinase)
- NAA10 (N-alpha-acetyltransferase 10, NatA catalytic subunit)

Identifier: GO:0070602
Synonyms: regulation of sister chromatid cohesion at centromere
Parent terms: is a regulation of sister chromatid cohesion
Regulates: regulates centromeric sister chromatid cohesion
Child terms with annotated genes: regulation of maintenance of mitotic sister chromatid cohesion, centromeric (2)
